ectodermal dysplasia 15
Mus musculus, Alliance of Genome Resources disease annotations

An ectodermal dysplasia characterized by onset in early childhood of hypotrichosis and absence of sweating except with extreme exercise that has material basis in homozygous or compound heterozygous mutation in the CST6 gene on chromosome 11q13.1.

Identifier: DOID:0111651
Synonyms: ECTD15; Ectodermal Dysplasia 15, Hypohidrotic/Hair Type
Parent terms: is a autosomal recessive disease; is a hypohidrotic ectodermal dysplasia
Evidence codes: IEA electronic annotation

Associated genes (1):
- Cst6 (cystatin E/M): implicated via orthology, IEA based on CST6 (Hsa)
